bilateral parasagittal parieto-occipital polymicrogyria
Rattus norvegicus, Rat Genome Database disease ontology annotations

A polymicrogyria that is characterized by bilateral malformation of cortical development, centered around the parasagittal and mesial aspects of the parietooccipital cortex and that has material basis in homozygous mutation in the FIG4 gene on chromosome 6q21.

Identifier: DOID:0080923
Synonyms: BTOP; Polymicrogyria, Bilateral Occipital; POLYMICROGYRIA, BILATERAL TEMPOROOCCIPITAL
Parent terms: is a autosomal recessive disease; is a polymicrogyria
Evidence codes: ISO sequence orthology

Genes annotated directly (1):
- Fig4 (FIG4 phosphoinositide 5-phosphatase): ISO from CTD; ISO from OMIM; ISO from ClinVar PMID:19118816
